# CUGAUUU

Organism: Mus musculus
Source: miEAA, miRBase Seed family mature

microRNAs (1):
- mmu-miR-29a-5p
